Organism: Canis lupus familiaris
Source: Gene Ontology annotations
Aspect: biological process
Evidence codes: IEA electronic annotation

Genes annotated directly (2):
- DKC1 (dyskerin pseudouridine synthase 1): involved in, IEA
- EXOSC10 (exosome component 10): involved in, IEA

Further genes annotated to more specific terms (3):
CCT4, NOP10, TCP1

GO term: regulation of telomerase RNA localization to Cajal body
Any process that modulates the frequency, rate or extent of telomerase RNA localization to Cajal body.
Identifier: GO:1904872
Parent terms: is a regulation of localization
Regulates: regulates telomerase RNA localization to Cajal body
Child terms with annotated genes: positive regulation of telomerase RNA localization to Cajal body (4)
